# Prostaglandin J2

Organism: Homo sapiens
Source: Probes & Drugs

Targets (10):
- MAPT (microtubule associated protein tau): biochemical pActivity 4.6
- MIF (macrophage migration inhibitory factor): biochemical pActivity 5.44
- TDP1 (tyrosyl-DNA phosphodiesterase 1): biochemical pActivity 4.58
- RECQL (RecQ like helicase): biochemical pActivity 4.5
- FFP: biochemical pActivity 4.18
- TRPA1 (transient receptor potential cation channel subfamily A member 1): biochemical pActivity 5.25; cellular pActivity 4.39
- MEN1 (menin 1): biochemical pActivity 4.65
- KMT2A (lysine methyltransferase 2A): biochemical pActivity 4.65
- ALDH1A1 (aldehyde dehydrogenase 1 family member A1): biochemical pActivity 4.6
- PPARG (peroxisome proliferator activated receptor gamma): agonist; biochemical pActivity 6.3
